# CUGUCCA

Organism: Mus musculus
Source: miEAA, miRBase Seed family mature

microRNAs (1):
mmu-miR-6914-3p
